Kinase: CDC42BPA (CDC42 binding protein kinase alpha)
Species: Homo sapiens
Database: KEA3, HIPPIE library
Content: binding partners from HIPPIE

Interacting proteins (36):
LURAP1L, MYL12A, RBM8A, MYO18A, IFT57, FCGR1A, NTRK1, CTDSPL2, LIMK2, FAM167A, HDAC1, SERBP1, H1-2, TGM2, PPM1A, TAF1, PTPRM, INO80B, CDC42BPB, CDC42, KIF20B, KCTD17, MYL2, RPL28, LGR4,
MYL9, LIMK1, SNAPIN, CENPQ, PPP1R12C, CDK9, SKA3, HNRNPU, HNRNPL, CDC42BPA, RHOQ
